PMC2779485-pone.0008075.s005.doc-0-Human MFH Geneset FOXP1
Homo sapiens, Enrichr library Rummagene transcription factors

Study: PMC2779485
Set type: gene sets mined from supplementary tables of open-access papers
Resource: https://rummagene.com/

Genes (27):
- AHCYL1 (adenosylhomocysteinase like 1)
- BIRC5 (baculoviral IAP repeat containing 5)
- ATP6V0C (ATPase H+ transporting V0 subunit c)
- CAP1 (cyclase associated actin cytoskeleton regulatory protein 1)
- ARFGAP3 (ARF GTPase activating protein 3)
- ADRM1 (ADRM1 26S proteasome ubiquitin receptor)
- ANXA2P2 (annexin A2 pseudogene 2)
- BUB3 (BUB3 mitotic checkpoint protein)
- AURKA (aurora kinase A)
- ABL2 (ABL proto-oncogene 2, non-receptor tyrosine kinase)
- ASPM (assembly factor for spindle microtubules)
- ATP6V0B (ATPase H+ transporting V0 subunit b)
- ARPC2 (actin related protein 2/3 complex subunit 2)
- ARPC5 (actin related protein 2/3 complex subunit 5)
- ALG3 (ALG3 alpha-1,3- mannosyltransferase)
- ANXA7 (annexin A7)
- ADAM12 (ADAM metallopeptidase domain 12)
- BAG3 (BAG cochaperone 3)
- CAPZB (capping actin protein of muscle Z-line subunit beta)
- ANXA2 (annexin A2)
- MCUB (mitochondrial calcium uniporter dominant negative subunit beta)
- AP2M1 (adaptor related protein complex 2 subunit mu 1)
- ACTR3 (actin related protein 3)
- CALU (calumenin)
- AKR1B1 (aldo-keto reductase family 1 member B)
- ANXA5 (annexin A5)
- CCNA2 (cyclin A2)
